# Reduced hepatic D-glycerate kinase activity

Organism: Homo sapiens
Source: Human Phenotype Ontology gene annotations

Activity of D-glycerate kinase in the liver below the lower limit of normal.

Genes with this phenotype in their diseases (1):
- GLYCTK (glycerate kinase): D-glyceric aciduria (OMIM:220120, 1/1)

Identifier: HP:0034706
Parent terms: is a Abnormal liver enzyme activity or concentration
